Organism: Homo sapiens
Source: Human Phenotype Ontology gene annotations
Further genes annotated only to more specific terms: 1358

Genes with this phenotype in their diseases (26):
- CCR1 (C-C motif chemokine receptor 1): Behçet disease (ORPHA:117, frequent)
- IL12A (interleukin 12A): Behçet disease (ORPHA:117, frequent)
- HLA-B (major histocompatibility complex, class I, B): Takayasu arteritis (ORPHA:3287, frequent); Behçet disease (ORPHA:117, frequent)
- UBAC2 (UBA domain containing 2): Behçet disease (ORPHA:117, frequent)
- MLX (MAX dimerization protein MLX): Takayasu arteritis (ORPHA:3287, frequent)
- TNFRSF11B (TNF receptor superfamily member 11b): Familial calcium pyrophosphate deposition (ORPHA:1416, occasional)
- PRTN3 (proteinase 3): Granulomatosis with polyangiitis (ORPHA:900, frequent)
- ANKH (ANKH inorganic pyrophosphate transport regulator): Familial calcium pyrophosphate deposition (ORPHA:1416, occasional)
- TLR4 (toll like receptor 4): Behçet disease (ORPHA:117, frequent)
- STAT4 (signal transducer and activator of transcription 4): Behçet disease (ORPHA:117, frequent)
- IL23R (interleukin 23 receptor): Behçet disease (ORPHA:117, frequent)
- PSTPIP1 (proline-serine-threonine phosphatase interacting protein 1): PAPA syndrome (ORPHA:69126, occasional)
- PTPN22 (protein tyrosine phosphatase non-receptor type 22): Granulomatosis with polyangiitis (ORPHA:900, frequent)
- KLRC4 (killer cell lectin like receptor C4): Behçet disease (ORPHA:117, frequent)
- IL12B (interleukin 12B): Takayasu arteritis (ORPHA:3287, frequent)
- CTLA4 (cytotoxic T-lymphocyte associated protein 4): Granulomatosis with polyangiitis (ORPHA:900, frequent)
- TRAPPC2 (trafficking protein particle complex subunit 2): Spondyloepiphyseal dysplasia tarda (ORPHA:93284)
- IL10 (interleukin 10): Behçet disease (ORPHA:117, frequent)
- HLA-DPB1 (major histocompatibility complex, class II, DP beta 1): Granulomatosis with polyangiitis (ORPHA:900, frequent)
- IFNGR1 (interferon gamma receptor 1): immunodeficiency 27A (OMIM:209950); Behçet disease (ORPHA:117, frequent)
- FAS (Fas cell surface death receptor): Behçet disease (ORPHA:117, frequent)
- IL12A-AS1 (IL12A antisense RNA 1): Behçet disease (ORPHA:117, frequent)
- C4A (complement C4A (Chido/Rodgers blood group)): Behçet disease (ORPHA:117, frequent)
- HLA-DPA1 (major histocompatibility complex, class II, DP alpha 1): Granulomatosis with polyangiitis (ORPHA:900, frequent)
- MEFV (MEFV innate immunity regulator, pyrin): Behçet disease (ORPHA:117, frequent)
- ERAP1 (endoplasmic reticulum aminopeptidase 1): Behçet disease (ORPHA:117, frequent)

Phenotype: Increased inflammatory response
A abnormal increase in the inflammatory response to injury or infection.
Identifier: HP:0012649
Parent terms: is a Abnormal inflammatory response
Child terms with annotated genes: Prostatitis (7); Epididymitis (21); Nephritis (155); Sinusitis (181); Otitis media (374); Periodontitis (38); Pancreatitis (111); Pneumonia (347); Osteomyelitis (72); Lymphadenitis (20); Gastrointestinal inflammation (189); Stomatitis (76); Inflammatory abnormality of the skin (559); Hepatitis (99); Panniculitis (28); Cholangitis (31); Recurrent bacterial vaginosis (1); Neuroinflammation (29); Serositis (109); Inflammatory abnormality of the eye (231); Fasciitis (3); Urinary bladder inflammation (2); Endocarditis (21); Myositis (46); Thyroiditis (54); Chondritis (1)
